Relations of Homo sapiens APAF1 in MSigDB transcription factor motif sets, through Pathway Commons

APAF1 has its expression controlled by HNF1A.